MITF as a Regulator of Melanoma Cell Development
Homo sapiens, Enrichr library Elsevier Pathway Collection

Set type: genes taking part in a curated pathway
Resource: http://www.transgene.ru/disease-pathways/

Genes (57):
AKT3, APEX1, AXIN1, BCL2, BIRC5, BIRC7, CASP9, CCND1, CDH1, CDKN1A, CDKN2A, CREB1, CREBBP, CTNNB1, DCT, DVL1, EDN3, EDNRB, FRAT1, GNA11, GNAS, GSK3B, HIF1A, ITPR1, KIT,
KITLG, LEF1, LRP6, MAP2K1, MAP2K2, MAPK1, MAPK3, MC1R, MCL1, MET, MITF, MLANA, PAX3, PDPK1, PLCB1, PLCB3, PLCG1, PMEL, POMC, RAB27A, RAF1, RASGRP1, SNAI1, SNAI2, SOX10,
TBX2, TBX3, TCF4, TYR, TYRP1, VEGFA, WNT3A
